myoclonic dystonia
Danio rerio, Alliance of Genome Resources disease annotations

A dystonia that is characterized by myoclonic jerks affecting mostly proximal muscles and dystonia, usually torticollis or writer's cramp, that typically responds to alcohol and has onset in the first or second decade of life.

Identifier: DOID:0090033
Synonyms: alcohol-responsive dystonia; hereditary essential myoclonus; myoclonus-dystonia; myoclonus-dystonia syndrome
Parent terms: is a dystonia
Child terms with annotated genes: myoclonic dystonia 34 (1); myoclonic dystonia 11 (1); myoclonic dystonia 26 (1)
Evidence codes: IEA electronic annotation

Associated genes (3):
- kctd17 (potassium channel tetramerization domain containing 17): implicated via orthology, IEA based on inc (Dme)
- kctd2 (potassium channel tetramerization domain containing 2): implicated via orthology, IEA based on inc (Dme)
- kctd5a (potassium channel tetramerization domain containing 5a): implicated via orthology, IEA based on inc (Dme)

Further genes annotated to more specific terms (2):
kcnn2 sgce
